GO term: regulation of embryonic development
Species: Bos taurus
Database: Gene Ontology annotations
Description: Any process that modulates the frequency, rate or extent of embryonic development.
Identifier: GO:0045995
Parent terms: is a regulation of multicellular organismal development
Regulates: regulates embryo development
Child terms with annotated genes: inhibition of neuroepithelial cell differentiation (1); regulation of gastrulation (7); regulation of embryonic cell shape (1); positive regulation of embryonic development (13)
Aspect: biological process
Evidence codes: IEA electronic annotation; ISS sequence or structural similarity

Genes annotated directly (2):
- DHX36 (DEAH-box helicase 36): involved in, ISS; IEA
- TRIP12 (thyroid hormone receptor interactor 12): involved in, ISS

Genes annotated directly: involved in, IEA (20):
ACTL6A, BAG6, INO80C, KAT14, LAMA1, LAMA2, LAMA3, LAMA4, LAMA5, MBIP, NFRKB, NIPBL, NOCT, RUVBL1, RUVBL2, SOX17, TADA2A, TADA3, TFPT, YY1

Further genes annotated to more specific terms (17):
CFL1 CRB2 LOC100126230 MSX1 NLRP5 OSR1 OTX2 PAFAH1B1 POGLUT1 PTGS2 RACK1 RBM19 SCX SEPTIN7 TENM4 WNT1 WNT4
